protein ubiquitination
Homo sapiens, Gene Ontology annotations

The process in which one or more ubiquitin groups are added to a protein.

Identifier: GO:0016567
Synonyms: protein ubiquitinylation; protein ubiquitylation
Parent terms: is a protein modification by small protein conjugation
Child terms with annotated genes: protein polyubiquitination (253); protein monoubiquitination (42); protein autoubiquitination (70)
Aspect: biological process
Evidence codes: IBA biological aspect of ancestor; IDA direct assay; IEA electronic annotation; IEP expression pattern; IMP mutant phenotype; IPI physical interaction; ISS sequence or structural similarity; NAS non-traceable author statement; TAS traceable author statement

Genes annotated directly (174):
- TRAIP: involved in, IDA PMID:17544371; IDA PMID:26711499; IBA; IEA
- CUL3: involved in, IDA PMID:17543862; IDA PMID:19782033; IDA PMID:19995937; IDA PMID:20389280; 3 more
- TRIM23: involved in, IDA PMID:15684077; IEA
- MYCBP2 (MYC binding protein 2): involved in, IMP PMID:27278822; IDA PMID:29643511; IEA
- SPSB2 (splA/ryanodine receptor domain and SOCS box containing 2): involved in, IDA PMID:21199876; IEA
- KLHL24: involved in, IDA PMID:27798626
- TRAF7: involved in, IDA PMID:14743216; IEA
- TRIM52: involved in, IDA PMID:27667714; IEA
- OS9: involved in, IMP PMID:19084021
- NUB1: involved in, IMP PMID:16707496
- KLHL25: involved in, IDA PMID:22578813; IEA
- VHL: involved in, IMP PMID:12169691; IDA (has input HIF1A) PMID:24899725; IEA
- RNF113A: involved in, IMP PMID:28978524; IEA
- NEDD4L: involved in, IDA (has input SCN5A) PMID:15217910; IDA (has input KCNQ1) PMID:17289006; IDA PMID:18577513; IDA PMID:25631046; 2 more
- HACE1: involved in, IDA PMID:21988917; IEA
- TRIM21: involved in, IDA PMID:16472766; IDA PMID:16880511; IDA PMID:18845142; IEA
- ITCH: involved in, IDA PMID:17592138; IMP (has input HGS) PMID:24790097; IDA PMID:25631046; IEA
- CBLL1: involved in, TAS PMID:14996930; IEA; IBA
- FBH1: involved in, IDA PMID:25585578; IEA
- DDB1: involved in, IDA PMID:26431207; IMP (has input RBM39) PMID:28437394; IDA PMID:28886238; IEA
- KLHL21: involved in, IDA PMID:19995937; IEA
- RNF103: involved in, IDA PMID:10500182; IEA; IBA
- PJA2: involved in, IDA PMID:21423175; IMP PMID:28471450; IEA
- BIRC6: involved in, TAS PMID:18329369; IEA
- FBXO7: involved in, IDA (has input BIRC2) PMID:16510124; IMP PMID:23933751; IEA
- RNF14: involved in, IEP PMID:11322894; IEA
- KLHL41: involved in, IDA PMID:15983046
- FBXW8: involved in, IDA PMID:24362026; IBA; IEA
- RAB40B: involved in, IMP (part of positive regulation of cell migration) PMID:35293963; IEA
- KCTD13: involved in, IDA PMID:19782033; IBA; IEA
- ABCB11: involved in, IMP PMID:18829893; ISS
- ASB1: involved in, IDA PMID:16325183; IEA
- UBE2E1: involved in, IDA PMID:9990509; IEA
- CCNF: involved in, IDA PMID:20596027
- KLHL3: involved in, TAS PMID:22406640; IDA PMID:23453970; IEA
- UHRF2 (ubiquitin like with PHD and ring finger domains 2): involved in, IDA PMID:14741369; IBA; IEA
- AREL1: involved in, IDA PMID:31578312; IEA
- KLHL20: involved in, IDA PMID:20389280; IEA
- SPSB1: involved in, IDA PMID:21199876; IEA
- UBE2N: involved in, TAS PMID:16129784; IEA
- SYVN1: involved in, IDA (part of ERAD pathway; part of response to endoplasmic reticulum stress) PMID:12459480; IDA (has input CD3G; part of ERAD pathway) PMID:22590560; TAS (has input HMGCR) PMID:23710284; IEA
- KLHL7: involved in, IDA PMID:21828050; IEA
- CDC34: involved in, IDA PMID:10373550; NAS PMID:8248134; IEA
- RNF7: involved in, NAS (part of positive regulation of cell migration) PMID:35293963; IBA; IEA
- ATG3: involved in, IDA PMID:11825910
- UBAC1 (UBA domain containing 1): involved in, IDA PMID:16227581; IEA
- CUL5 (cullin 5): involved in, NAS (part of positive regulation of cell migration) PMID:35293963; IBA; IEA
- RNF26: involved in, IDA PMID:27368102; IBA; IEA
- CRBN: involved in, IMP PMID:20223979; IEA
- ARIH1: involved in, IDA PMID:14623119; IDA PMID:15236971; IDA PMID:21532592; IDA PMID:23707686; 3 more
- KLHL8: involved in, IDA PMID:19158078; IEA
- ELOC: involved in, IDA PMID:30166453; IEA
- RFWD3: involved in, IDA PMID:20173098; IDA PMID:26474068; IDA PMID:28575657; IDA PMID:28575658; 2 more
- ASB12: involved in, IDA PMID:16325183; IEA
- ASB9: acts upstream of or within, IDA PMID:17148442 | involved in, IBA; IEA
- UBE2D2: involved in, IDA PMID:14593114; IDA PMID:9990509; IEA
- HERC2: involved in, IDA PMID:20304803; IEA; IBA
- FBXW7: acts upstream of or within, IDA PMID:12354302 | involved in, IDA PMID:15103331; IEA
- FBXO10: involved in, NAS PMID:10531035; NAS PMID:10531037; IEA
- RNF182: involved in, IDA PMID:18298843; IBA; IEA
- RNF111: involved in, IMP PMID:16601693; IEA
- CBLC: involved in, IDA PMID:14661060
- CUL4B: involved in, IMP (has input RBM39) PMID:28437394; IBA; IEA
- CUL2: involved in, TAS; IBA; IEA
- FBXO11: involved in, NAS PMID:10531035; IEA
- UBE2D3: involved in, IDA PMID:21532592; IDA PMID:9990509; IEA
- FBXO45: involved in, IDA PMID:19581926; IDA (has input MYCBP2) PMID:29997255; ISS; IEA
- NFE2L2: involved in, IDA PMID:15983046
- CUL1: involved in, IDA PMID:15103331; IBA; IEA
- UVSSA: involved in, IMP PMID:22466610
- PRKN: involved in, IDA PMID:10973942; IDA (has input GPR37; part of proteasome-mediated ubiquitin-dependent protein catabolic process) PMID:11439185; IDA PMID:12628165; IDA (has input TRAF2) PMID:17314283; 4 more
- FBXL21P: involved in, NAS PMID:10531035; ISS; IEA
- SDE2 (spliceosome associated SDE2): involved in, IDA PMID:27906959
- UBA1: involved in, TAS; IBA; IEA
- RNF43: involved in, IDA PMID:22575959; IEA
- RCHY1: involved in, IDA PMID:19043414; IDA PMID:19483087; IBA; IEA
- ARRB1: involved in, IMP PMID:15878855
- ZNF598 (zinc finger protein 598, E3 ubiquitin ligase): involved in, IMP PMID:28132843; IBA; IEA
- PCMTD1: involved in, IDA PMID:35486881
- CUL7: involved in, IDA PMID:18498745; TAS PMID:20139075; IEA
- PDZRN3: involved in, ISS; IBA; IEA
- DET1: involved in, IPI with COP1 (has input JUN) PMID:14739464; IBA
- LMO7: involved in, NAS PMID:10531035
- FBXO32: involved in, IDA PMID:26753747; IBA; IEA
- BTRC: involved in, IDA PMID:18354482; IMP PMID:21258371; IEA
- MDM2: involved in, IDA PMID:15878855; IDA (has input TP53) PMID:19656744; IDA PMID:20153724; IDA PMID:9450543; 1 more
- TRIM33: involved in, IDA PMID:19135894; IEA
- RNF135: involved in, IDA PMID:19017631; IDA PMID:19484123; IEA
- ZSWIM8: involved in, IDA PMID:33184234; IEA
- UBE2V2: involved in, TAS PMID:16129784
- RNF168: involved in, IDA PMID:22373579; IEA
- RBX1: involved in, IPI with DET1 (has input JUN) PMID:14739464; IDA PMID:15103331; IDA PMID:17543862; IDA PMID:20389280; 3 more
- ANAPC16: involved in, IDA PMID:20360068; IEA; IBA
- SIRT1: involved in, IDA PMID:21841822
- TRIM47: involved in, IDA PMID:29291351; IEA
- UBE2B: involved in, IDA PMID:10373550; IDA PMID:19123975; IEA
- PCNP: involved in, IDA PMID:14741369; IEA; IBA
- UBA6: involved in, IMP PMID:17889673; IBA; IEA
- BRCA1: involved in, IDA PMID:17349954; IEA
- VCPIP1: involved in, IEA; ISS
- KLHL9: involved in, IDA PMID:17543862; IEA
- BIRC7: involved in, IDA PMID:16729033
- VCP: involved in, NAS PMID:15215856; IDA PMID:22120668
- UBD: involved in, IDA PMID:15831455; IDA PMID:17889673; IBA; IEA
- TNFAIP1: involved in, IDA PMID:19782033; IBA; IEA
- RNF157: involved in, ISS
- ZNRF3: involved in, IDA PMID:22575959; IEA
- TRPC4AP (transient receptor potential cation channel subfamily C member 4 associated protein): involved in, IDA PMID:20551172; IEA
- TRIM24: involved in, IDA PMID:19556538; IEA
- FBXL5: involved in, NAS PMID:10531035; IDA PMID:17532294; IDA PMID:19762596; IDA PMID:19762597; 1 more
- RLIM: involved in, IDA PMID:29728705; IDA PMID:29742418; ISS; IBA; 1 more
- ANAPC7: involved in, IMP PMID:34942119; IBA; IEA
- NFX1: involved in, TAS PMID:15371341
- TRIM11: involved in, IDA PMID:27498865; IEA
- LZTR1: involved in, IDA PMID:30442762; IDA PMID:30442766; IEA
- RNF220: involved in, ISS; IBA; IEA
- KLHL18: involved in, IDA PMID:23213400; IEA
- NEDD4: acts upstream of or within, IDA PMID:26280536 | involved in, IDA (has input GGA3) PMID:17116753; IDA PMID:17996703; IDA PMID:18305167; IDA PMID:25631046; 1 more
- KEAP1: involved in, IDA PMID:15601839; IDA PMID:15983046; IEA
- ASB2: involved in, IDA PMID:16325183; IEA
- TRIM28: involved in, IMP PMID:38495890
- TRIM32: involved in, IDA PMID:16816390; IEA
- ARRB2: involved in, IMP PMID:15878855
- SKP1: involved in, IDA PMID:15103331; IEA
- ERCC8: involved in, IDA (part of transcription-coupled nucleotide-excision repair) PMID:34526721; IEA
- FBXL3: involved in, NAS PMID:10531035; ISS; IEA
- ANKRD9: involved in, IMP PMID:30293565; IEA
- FBXO25: involved in, NAS PMID:10531035; ISS; IBA; IEA
- GAN: involved in, IDA PMID:15983046; IEA
- ARRDC1: involved in, IMP PMID:27462458
- HERC5: acts upstream of or within, IDA PMID:15331633 | involved in, IBA
- RNF138: involved in, IMP PMID:26502055; IMP PMID:26502057; IEA
- CUL4A: involved in, IDA PMID:26431207; IMP (has input RBM39) PMID:28437394; IBA; IEA
- BARD1: involved in, NAS PMID:15905410; IEA
- BRAP: involved in, IDA PMID:14724641; IBA; IEA
- RHOBTB2: involved in, IDA PMID:27941885
- VPS18: involved in, IMP PMID:31015428
- FBXW5: involved in, IDA PMID:18381890; IDA PMID:21725316; IEA
- UBE2C: involved in, IDA PMID:9122200; IEA
- CBL: involved in, TAS PMID:15465819; IMP PMID:17094949; IDA PMID:17974561; IEA
- FBXL15: involved in, IDA PMID:21572392; IEA
- FBXL2: involved in, IDA PMID:23604317; IEA
- FBXO24 (F-box protein 24): involved in, NAS PMID:10531035
- C10orf90: involved in, ISS
- UBE2D4: acts upstream of or within, IDA PMID:21685362 | involved in, IEA
- CAND1: involved in, IDA PMID:12609982; IDA PMID:15537541; IDA PMID:21249194; IBA
- FBXL17: involved in, IDA PMID:24035498; IDA PMID:30190310
- MARCHF6: involved in, IDA PMID:24449766; IEA
- WWP2: acts upstream of or within, IDA PMID:26280536 | involved in, IMP PMID:22315426; IEA
- ARIH2: involved in, IDA PMID:24076655; IEA
- KCTD10: involved in, ISS; IBA; IEA
- RACK1: involved in, IMP PMID:28132843
- FBXW11: involved in, NAS PMID:10531035; IEA
- STUB1: involved in, IDA PMID:14610072; IDA (has input SMG5) PMID:16809764; IMP (has input SMG5) PMID:16809764; IMP PMID:29883609; 1 more
- WWP1 (WW domain containing E3 ubiquitin protein ligase 1): involved in, TAS PMID:12535537; IEA
- MAGEF1: involved in, IDA PMID:29225034
- ASB11: involved in, IDA PMID:24337577; IBA; IEA
- KLHL13: involved in, IDA PMID:17543862; IEA
- CUL9: involved in, IDA PMID:24793696; TAS; IEA
- RNF38: involved in, IDA PMID:23973461; IBA; IEA
- UBE2L3: involved in, IDA PMID:21532592; IDA PMID:9990509; IEA
- PINK1: involved in, IMP PMID:23933751
- RNF34: involved in, IDA PMID:15069192; IMP PMID:22064484; IEA
- MARCHF2: involved in, IDA PMID:14722266; IMP PMID:32935379; IBA; IEA
- MUL1: involved in, IDA PMID:18213395; IEA
- ANAPC11: involved in, IDA PMID:11739784; IBA; IEA
- MYLIP: involved in, IDA PMID:14550572; IEA
- FBXO4: involved in, IDA PMID:10531035; IDA (has input TERF1) PMID:16275645; TAS (has input TERF1) PMID:24389012; IEA
- ENC1: involved in, IDA PMID:15983046
- SPSB4: involved in, IDA PMID:21199876; IEA
- RNF139: involved in, IDA PMID:10500182; IDA PMID:17016439; IMP PMID:19720873; IEA
- RNF213: involved in, IDA PMID:21799892; IEA
- FBXO9: involved in, NAS PMID:10531035; NAS PMID:10531037; IDA PMID:23263282; IEA
- VPS11: involved in, IMP PMID:31015428

Genes annotated directly: involved in, IEA (302):
IRF2BPL PPP1R11 MED12 SOCS2 MARCHF11 RNF133 UBR4 DTX3 TRAF6 CISH MED8 UBE2H RNF19B ASB17 KBTBD2 UBE2R2 AMFR SIAH2 SIAH1 SH3RF1 UBE3B DCAF16 UBE2Q2 HERC1 KLHL36
BTBD1 KLHDC2 KLHDC10 ASB16 SPOP RNF31 MED1 UBE4A KLHL12 TRIM31 WDR24 MGRN1 FBXO5 LRRC41 TRIM4 TRIM71 RNF169 TRAF3IP2 FEM1C DTX1 MED10 TRIM7 PHF7 RNF4 ANAPC1
UBE3D DCAF4 MARCHF9 SOCS1 UBE2G2 DDA1 RNF166 RC3H1 TRIM5 NEURL3 HECTD3 ANAPC2 HECW1 DTX2 RNF123 MARCHF1 MED31 FBXO3 UBE2T MED7 ASB14 FEM1B FBXL12 USP9Y HECTD2
SMURF2 ZNRF2 RNF126 TRIM37 UBA7 TRIM35 DTL PEX2 DCAF5 TRIM9 ASB6 TRIM22 KCTD6 PELI2 CNOT4 RAD18 SH3RF3 WSB1 RNF170 PEX12 RNF216 TRIM62 ASB15 ASB4 ZFP91
DCAF11 UBE2L6 TRAF2 RNF217 UBR5 APPBP2 RNF121 HDAC6 MARCHF8 ARMC5 TRIM34 RBBP6 MID2 FBXO43 RNF130 TRIM2 RNF8 FBXO30 SKP2 UBE2NL LNX1 DCAF6 FBXL22 KBTBD7 DTX3L
AMBRA1 TRIM3 PRAMEF9 ANAPC4 PELI3 G2E3 DDB2 RNF125 RING1 DCAF8 TRIML1 UBE2J2 RNF19A PRAMEF6 PRAME UBE2J1 FANCL MARCHF7 RNF186 TRIM6 KLHL22 UBR7 RNF41 PRPF19 E4F1
TRIM56 PELI1 ASB7 FBXO38 TRIM69 HECW2 RNF5 FBXO33 TRIM8 NEURL1 GMCL2 DCST1 UBOX5 UBE2E2 HUWE1 RNF39 SAE1 MED17 SPSB3 RNF144B RNF40 ANAPC15 RAB40AL MED21 KCTD21
WDTC1 KBTBD6 UBE2U MED30 ASB18 WDSUB1 SOCS4 ASB10 UNKL MARCHF4 KCMF1 UBE2K RNF187 TRIM38 RAB40A PEX10 RNF112 ANAPC10 LRSAM1 TRIM72 FZR1 UBE2A ANAPC5 TRIM41 CCNB1IP1
UBE2G1 CDC26 NEURL2 UBE4B HECTD4 PPIL2 SPOPL RFFL TRIM68 UBE2L5 TTC3 KLHDC3 TULP4 MARCHF5 RNF114 FEM1A KCTD9 LTN1 KLHL10 TRIM59 RBCK1 NHLRC1 ASB8 UBE3C UBE2Z
RNF167 DCAF17 LRR1 TRIM65 TRIM13 JADE2 RAB40C CBLB KLHL42 MED11 ANKIB1 RNF20 TRIM63 RNF2 CHFR TRIM27 TRIM17 UBE2S KLHDC1 RNF10 HECTD1 ASB13 NEURL1B RC3H2 TRIM58
FBXW12 ZNRF1 RNF180 ASB3 MARCHF10 ANAPC13 ELOB ZNRF4 KBTBD13 UBE2Q1 KLHL15 KCTD11 KLHL17 RNF128 DZIP3 DTX4 RNF13 RNF115 UBE2O FBXO31 FBXO46 DCAF1 SOCS7 UBE2W TRIM25
TRIP12 DCAF7 WSB2 RNFT1 CDC20 SOCS5 TRIM39 UBE2D1 SH3RF2 SOCS3 UBE2QL1 DCAF12 DCAF13 SHARPIN CDCA3 DCAF10 RNF149 UBE2E3 SMURF1 RNF185 SOCS6 UBE3A RNF146 TRIML2 ZBTB16
FBXO6 COP1

Genes annotated directly: involved in, IBA (14):
CAND2, EIPR1, FAU, RNF208, RNF223, RNF225, RNF227, RNF228, RNF44, RPGR, RPS27A, UBA52, UBB, UBC

Genes annotated directly: involved in, TAS; IEA (6):
RNF144A, SHPRH, TMEM129, HLTF, RNF181, RNF152

Genes annotated directly: involved in, ISS; IEA (7):
RNF212B, RNF25, KLHL2, FBXO2, NEUROD2, FBXL7, ARRDC4

Genes annotated directly: involved in, TAS (5):
- OTULIN (OTU deubiquitinase with linear linkage specificity)
- UCHL3 (ubiquitin C-terminal hydrolase L3)
- USP5 (ubiquitin specific peptidase 5)
- USP7 (ubiquitin specific peptidase 7)
- USP9X (ubiquitin specific peptidase 9 X-linked)

Genes annotated directly: involved in, IBA; IEA (19):
- MKRN1 (makorin ring finger protein 1)
- UBR1 (ubiquitin protein ligase E3 component n-recognin 1)
- HERC3 (HECT and RLD domain containing E3 ubiquitin protein ligase 3)
- MARCHF3 (membrane associated ring-CH-type finger 3)
- HERC6 (HECT and RLD domain containing E3 ubiquitin protein ligase family member 6)
- UHRF1 (ubiquitin like with PHD and ring finger domains 1)
- HERC4 (HECT and RLD domain containing E3 ubiquitin protein ligase 4)
- UBR2 (ubiquitin protein ligase E3 component n-recognin 2)
- RNF183 (ring finger protein 183)
- CDC16 (cell division cycle 16)
- MKRN4P (makorin ring finger protein 4, pseudogene)
- MKRN3 (makorin ring finger protein 3)
- UBR3 (ubiquitin protein ligase E3 component n-recognin 3)
- MSL2 (MSL complex subunit 2)
- MKRN2 (makorin ring finger protein 2)
- CDC23 (cell division cycle 23)
- CDC27 (cell division cycle 27)
- RNF6 (ring finger protein 6)
- ASB5 (ankyrin repeat and SOCS box containing 5)

Genes annotated directly: involved in, IEA; IBA (5):
- MIB1 (MIB E3 ubiquitin protein ligase 1)
- CBLL2 (Cbl proto-oncogene like 2)
- DCAF15 (DDB1 and CUL4 associated factor 15)
- HERC2P3 (HERC2 pseudogene 3)
- MIB2 (MIB E3 ubiquitin protein ligase 2)

Shown not to apply (1):
- NEDD8 (NEDD8 ubiquitin like modifier): involved in, IBA

Further genes annotated to more specific terms (57):
- A0ABJ7H351
- AKTIP (AKT interacting protein)
- BCL2 (BCL2 apoptosis regulator)
- BFAR (bifunctional apoptosis regulator)
- BIRC2 (baculoviral IAP repeat containing 2)
- BLMH (bleomycin hydrolase)
- CBFB (core-binding factor subunit beta)
- CDKN2A (cyclin dependent kinase inhibitor 2A)
- CTNNB1 (catenin beta 1)
- FBXO28 (F-box protein 28)
- IFI27 (interferon alpha inducible protein 27)
- IL17A (interleukin 17A)
- IL17B (interleukin 17B)
- IL17C (interleukin 17C)
- IL17F (interleukin 17F)
- IL17RA (interleukin 17 receptor A)
- IL17RB (interleukin 17 receptor B)
- IL17RC (interleukin 17 receptor C)
- IL17RE (interleukin 17 receptor E)
- IL25 (interleukin 25)
- IRF2BP1 (interferon regulatory factor 2 binding protein 1)
- KBTBD8 (kelch repeat and BTB domain containing 8)
- LNPEP (leucyl and cystinyl aminopeptidase)
- MAGEL2 (MAGE family member L2)
- NBN (nibrin)
- NHLRC3 (NHL repeat containing 3)
- NPEPPS (aminopeptidase puromycin sensitive)
- NQO1 (NAD(P)H quinone dehydrogenase 1)
- NT5C2 (5'-nucleotidase, cytosolic II)
- OBI1 (ORC ubiquitin ligase 1)
- PIK3R1 (phosphoinositide-3-kinase regulatory subunit 1)
- RAG1 (recombination activating 1)
- RMND5A (required for meiotic nuclear division 5 homolog A)
- RNF11 (ring finger protein 11)
- RNF122 (ring finger protein 122)
- RNF141 (ring finger protein 141)
- RNF229 (ring finger protein 229)
- RUSC1 (RUN and SH3 domain containing 1)
- SASH1 (SAM and SH3 domain containing 1)
- TAF1 (TATA-box binding protein associated factor 1)
- THOP1 (thimet oligopeptidase 1)
- TNFAIP3 (TNF alpha induced protein 3)
- TNKS (tankyrase)
- TNKS2 (tankyrase 2)
- TOPORS (TOP1 binding arginine/serine rich protein, E3 ubiquitin ligase)
- TPP2 (tripeptidyl peptidase 2)
- TRIM10 (tripartite motif containing 10)
- TRIM26 (tripartite motif containing 26)
- TRIM36 (tripartite motif containing 36)
- TRIM45 (tripartite motif containing 45)
- TRIM55 (tripartite motif containing 55)
- UBE2V1 (ubiquitin conjugating enzyme E2 V1)
- WDR77 (WD repeat domain 77)
- XIAP (X-linked inhibitor of apoptosis)
- ZC4H2 (zinc finger C4H2-type containing)
- ZNF738 (zinc finger protein 738)
- ZSWIM2 (zinc finger SWIM-type containing 2)
